regulation of post-mating oviposition (GO:0048042)
Drosophila melanogaster, FlyEnrichr library GO Biological Process 2018

Set type: genes annotated to a Gene Ontology biological process

Genes (11):
- eca (eclair)
- Acp26Aa (Accessory gland protein 26Aa)
- SP (Sex Peptide)
- p24-1 (p24-related-1)
- opm (opossum)
- SPR (Sex peptide receptor)
- CHOp24 (CHOp24)
- BG642312 (BG642312)
- bai (baiser)
- p24-2 (p24-related-2)
- loj (logjam)
